Organism: Xenopus laevis
Source: Xenbase phenotype annotations

Genes whose perturbation gives this phenotype (4):
- sf3b4.S (splicing factor 3b subunit 4 S homeolog): morpholino injection PMID:26874011
- sf3b4.L (splicing factor 3b subunit 4 L homeolog): morpholino injection PMID:26874011
- npr3.L (natriuretic peptide receptor 3 L homeolog): morpholino injection PMID:37162198
- npr3.S (natriuretic peptide receptor 3 S homeolog): morpholino injection PMID:37162198

Phenotype: increased apoptosis in ectoderm
An increased occurrence of apoptotic process in ectoderm.
Identifier: XPO:0133506
